Organism: Homo sapiens
Source: Harmonizome dataset CORUM Protein Complexes
Set type: protein complex
Association: protein-protein complex associations from curated complexes
Measurement: association by literature curation

Genes (17):
TNIP2, NFKB1, MAP3K8, REL, GLG1, IKBKG, NFKB2, RELA, RELB, RPS13, GTF2I, RPL6, NFKBIB, NFKBIA, CHUK, DDX3X, RPL30

Set: TNF-alpha/Nf-kappa B signaling complex (RPL6, RPL30, RPS13, CHUK, DDX3X, NFKB2, NFKBIB, REL, IKBKG, NFKB1, MAP3K8, RELB, GLG1, NFKBIA, RELA, TNIP2, GTF2I)
Link: http://mips.helmholtz-muenchen.de/genre/proj/corum/complexdetails.html?id=5232
